# positive regulation of collagen biosynthetic process

Organism: Macaca mulatta
Source: Gene Ontology annotations
Aspect: biological process
Evidence codes: IEA electronic annotation; ISS sequence or structural similarity

Any process that activates or increases the frequency, rate or extent of the chemical reactions and pathways resulting in the formation of collagen, any of a group of fibrous proteins of very high tensile strength that form the main component of connective tissue in animals.

Genes annotated directly (2):
- TGFB1 (transforming growth factor beta 1): involved in, IEA; ISS
- TGFB3 (transforming growth factor beta 3): involved in, IEA; ISS

Genes annotated directly: involved in, IEA (9):
- F2R (coagulation factor II thrombin receptor)
- SERPINF2 (serpin family F member 2)
- VIM (vimentin)
- F2 (coagulation factor II, thrombin)
- BMP4 (bone morphogenetic protein 4)
- CREB3L1 (cAMP responsive element binding protein 3 like 1)
- WNT4 (Wnt family member 4)
- LARP6 (La ribonucleoprotein 6, translational regulator)
- SUCO (SUN domain containing ossification factor)

Identifier: GO:0032967
Synonyms: positive regulation of collagen anabolism; positive regulation of collagen biosynthesis; positive regulation of collagen formation; positive regulation of collagen synthesis
Parent terms: is a positive regulation of biosynthetic process; is a positive regulation of collagen metabolic process; is a regulation of collagen biosynthetic process
Regulates: positively regulates collagen biosynthetic process
